Organism: Xenopus tropicalis
Source: Gene Ontology annotations
Aspect: biological process
Evidence codes: IBA biological aspect of ancestor; IEA electronic annotation; ISS sequence or structural similarity

Genes annotated directly (2):
- nol8 (nucleolar protein 8): involved in, IBA
- utp25 (UTP25, small subunit processor component): acts upstream of or within, ISS; IEA

GO term: protein localization to nucleolus
A process in which a protein is transported to, or maintained in, a location within a nucleolus.
Identifier: GO:1902570
Synonyms: protein localisation in nucleolus; protein localisation to nucleolus; protein localization in nucleolus
Parent terms: is a protein localization to nucleus
